# sympathetic ganglion development

Organism: Rattus norvegicus
Source: Gene Ontology annotations
Aspect: biological process
Evidence codes: IEA electronic annotation; ISO sequence orthology; ISS sequence or structural similarity

The process whose specific outcome is the progression of a sympathetic ganglion over time, from its formation to the mature structure.

Genes annotated directly (5):
- Sema3f (semaphorin 3F): involved in, IEA; ISO
- Nrp1 (neuropilin 1): involved in, IEA; ISO
- Ascl1 (achaete-scute family bHLH transcription factor 1): involved in, ISS; IEA; ISO
- Ctnnb1 (catenin beta 1): involved in, ISS; ISO
- Fzd3 (frizzled class receptor 3): involved in, IEA; ISO

Genes annotated directly: involved in, ISO (4):
- Nrp2 (neuropilin 2)
- Insm1 (INSM transcriptional repressor 1)
- Sema3a (semaphorin 3A)
- Phox2b (paired-like homeobox 2b)

Identifier: GO:0061549
Parent terms: is a ganglion development; part of sympathetic nervous system development
